# retinol transmembrane transporter activity

Organism: Danio rerio
Source: Gene Ontology annotations
Aspect: molecular function
Evidence codes: IEA electronic annotation

Enables the transfer of retinol from one side of a membrane to the other. Retinol is vitamin A1, 2,6,6-trimethyl-1-(9'-hydroxy-3',7'-dimethylnona-1',3',5',7'-tetraenyl)cyclohex-1-ene, one of the three components that makes up vitamin A.

Genes annotated directly (2):
- stra6 (signaling receptor and transporter of retinol STRA6): enables, IEA
- stra6l (STRA6-like): enables, IEA

Identifier: GO:0034632
Synonyms: vitamin A1 transporter activity
Parent terms: is a alcohol transmembrane transporter activity; is a vitamin transmembrane transporter activity; is a lipid transmembrane transporter activity
